Disease: retinitis pigmentosa 10
Species: Rattus norvegicus
Database: Alliance of Genome Resources disease annotations
Description: A retinitis pigmentosa that has material basis in mutation in the IMPDH1 gene on chromosome 7q32.
Identifier: DOID:0110388
Synonyms: RP10
Parent terms: is a autosomal dominant disease; is a retinitis pigmentosa
Evidence codes: IEA electronic annotation

Associated genes (1):
- Impdh1 (inosine monophosphate dehydrogenase 1): implicated via orthology, IEA based on IMPDH1 (Hsa)
